Curated Gene Ontology annotations of one organism
Evidence codes: ISS sequence or structural similarity

host cell plasma membrane (cellular component, GO:0020002)
- env (Envelope glycoprotein gp160): located in, ISS
- gag (Gag polyprotein): located in, ISS

virion membrane (cellular component, GO:0055036)
- gag: located in, ISS

clathrin-dependent endocytosis of virus by host cell (biological process, GO:0075512)
- env: involved in, ISS

fusion of virus membrane with host plasma membrane (biological process, GO:0019064)
- env: involved in, ISS

viral protein processing (biological process, GO:0019082)
- env: involved in, ISS

virion attachment to host cell (biological process, GO:0019062)
- env: involved in, ISS

Organism: HIV-1 M:F1_VI850
